# STAT1 (signal transducer and activator of transcription 1)

Organism: Homo sapiens
Source: TFLink, small-scale evidence

Targets (143):
- A2M (alpha-2-macroglobulin): chromatin immunoprecipitation assay, inferred by curator [GTRD, ReMap, TRED]; PMID 29126285, 27924024, 17202159
- ACAT1 (acetyl-CoA acetyltransferase 1): chromatin immunoprecipitation assay, inferred by curator [GTRD, ReMap, TRRUST]; PMID 29087512, 18000807, 29126285, 27924024
- APOE (apolipoprotein E): chromatin immunoprecipitation assay, inferred by curator [GTRD, ReMap, TRED]; PMID 29126285, 27924024, 17202159
- APP (amyloid beta precursor protein): chromatin immunoprecipitation assay, inferred by curator [GTRD, PAZAR, TRRUST]; PMID 18971253, 9841227, 29087512, 27924024
- B3GAT3 (beta-1,3-glucuronyltransferase 3): chromatin immunoprecipitation assay, inferred by curator [GTRD, ReMap, TRED]; PMID 29126285, 27924024, 17202159
- BAX (BCL2 associated X, apoptosis regulator): chromatin immunoprecipitation assay, inferred by curator [GTRD, PAZAR, ReMap, TRRUST]; PMID 17346710, 29126285, 18971253, 27924024, 29087512
- BCL6 (BCL6 transcription repressor): chromatin immunoprecipitation assay, inferred by curator [GTRD, PAZAR, ReMap, TFactS_via_DoRothea, TRED]; PMID 29126285, 15596057, 22761861, 18971253, 27924024, 17202159
- CASP4 (caspase 4): chromatin immunoprecipitation assay, inferred by curator [GTRD, TRED]; PMID 27924024, 17202159
- CCL2 (C-C motif chemokine ligand 2): chromatin immunoprecipitation assay, inferred by curator [GTRD, ORegAnno, PAZAR, ReMap, TFactS_via_DoRothea, TRED, TRRUST]; PMID 12388243, 29126285, 17167270, 26578589, 9558097, 22761861 and 5 more
- CCL3 (C-C motif chemokine ligand 3): chromatin immunoprecipitation assay, inferred by curator [GTRD, TRRUST]; PMID 27924024, 29087512, 16628196
- CCL5 (C-C motif chemokine ligand 5): chromatin immunoprecipitation assay, inferred by curator [GTRD, TFactS_via_DoRothea]; PMID 22761861, 27924024, 11821046
- CCR1 (C-C motif chemokine receptor 1): chromatin immunoprecipitation assay, inferred by curator [GTRD, ReMap, TRRUST]; PMID 27924024, 29087512, 29126285, 16628196
- CCR5 (C-C motif chemokine receptor 5): chromatin immunoprecipitation assay, inferred by curator [GTRD, ReMap, TRED]; PMID 29126285, 27924024, 17202159
- CD22 (CD22 molecule): chromatin immunoprecipitation assay, inferred by curator [GTRD, ReMap, TRRUST]; PMID 29087512, 29126285, 27924024, 12855573
- CD40 (CD40 molecule): chromatin immunoprecipitation assay, inferred by curator [GTRD, ORegAnno, ReMap, TRED, TRRUST]; PMID 10823830, 29126285, 26578589, 27924024, 17202159, 15182726 and 1 more
- CD40LG (CD40 ligand): inferred by curator [TRRUST]; PMID 29087512, 12855573
- CD86 (CD86 molecule): chromatin immunoprecipitation assay, electrophoretic mobility shift assay, inferred by curator [GTRD, HTRI, ORegAnno, ReMap, TRRUST]; PMID 29126285, 26578589, 10773351, 27924024, 29087512, 22900683
- CDKN1A (cyclin dependent kinase inhibitor 1A): chromatin immunoprecipitation assay, inferred by curator [GTRD, KEGG_via_DoRothEA, PAZAR, ReMap, TFactS_via_DoRothea, TRED, TRRUST]; PMID 29126285, 27899662, 10023678, 10866323, 22761861, 18971253 and 3 more
- CEBPE (CCAAT enhancer binding protein epsilon): chromatin immunoprecipitation assay, inferred by curator [GTRD, PAZAR, ReMap, TRRUST]; PMID 29126285, 18971253, 27924024, 29087512, 16918696
- CFTR (CF transmembrane conductance regulator): inferred by curator [PAZAR, TRRUST]; PMID 19061877, 29087512, 18971253
- CHAT (choline O-acetyltransferase): chromatin immunoprecipitation assay, inferred by curator [ReMap, TRRUST]; PMID 29087512, 29126285, 12425940
- CIITA (class II major histocompatibility complex transactivator): chromatin immunoprecipitation assay, inferred by curator [FANTOM4_via_DoRothEA, GTRD, KEGG_via_DoRothEA, ORegAnno, PAZAR, ReMap, TRED, TRRUST]; PMID 10202014, 9551976, 11397960, 9491997, 27899662, 29126285 and 10 more
- CLC (Charcot-Leyden crystal galectin): chromatin immunoprecipitation assay, inferred by curator [ReMap, TRED]; PMID 29126285, 17202159
- COX5B (cytochrome c oxidase subunit 5B): chromatin immunoprecipitation assay, inferred by curator [GTRD, ORegAnno, ReMap]; PMID 22951020, 29126285, 27924024, 26578589
- CSF1 (colony stimulating factor 1): chromatin immunoprecipitation assay, electrophoretic mobility shift assay, inferred by curator [GTRD, HTRI, ORegAnno, PAZAR, TRED]; PMID 26578589, 15624698, 22951020, 18971253, 27924024, 17202159 and 1 more
- CTSB (cathepsin B): chromatin immunoprecipitation assay, inferred by curator [GTRD, PAZAR, ReMap, TRRUST]; PMID 29126285, 18971253, 27924024, 29087512, 11556541
- CTSL (cathepsin L): chromatin immunoprecipitation assay, inferred by curator [GTRD, PAZAR, TRRUST]; PMID 29087512, 18971253, 27924024, 11556541
- CX3CL1 (C-X3-C motif chemokine ligand 1): inferred by curator [IntAct_via_DoRothEA, PAZAR]; PMID 25040843, 18971253, 24234451
- CXCL10 (C-X-C motif chemokine ligand 10): chromatin immunoprecipitation assay, inferred by curator [GTRD, KEGG_via_DoRothEA, ORegAnno, ReMap, TRRUST]; PMID 29126285, 27899662, 19479051, 23153456, 26578589, 27924024 and 2 more
- CXCL8 (C-X-C motif chemokine ligand 8): chromatin immunoprecipitation assay, inferred by curator [GTRD, ReMap, TFactS_via_DoRothea]; PMID 22761861, 29126285, 27924024, 18370868
- CYP19A1 (cytochrome P450 family 19 subfamily A member 1): inferred by curator [TRED]; PMID 17202159
- DIMT1 (DIM1 rRNA methyltransferase and ribosome maturation factor): chromatin immunoprecipitation assay, inferred by curator [GTRD, ORegAnno, ReMap]; PMID 22951020, 29126285, 27924024, 26578589
- DUOX2 (dual oxidase 2): chromatin immunoprecipitation assay, inferred by curator [GTRD, IntAct_via_DoRothEA, PAZAR]; PMID 24234451, 18971253, 27924024, 21321110
- EARS2 (glutamyl-tRNA synthetase 2, mitochondrial): chromatin immunoprecipitation assay, inferred by curator [GTRD, ORegAnno, ReMap]; PMID 22951020, 29126285, 27924024, 26578589
- EDN1 (endothelin 1): chromatin immunoprecipitation assay, inferred by curator [GTRD, PAZAR, ReMap, TRRUST]; PMID 20217138, 29126285, 18971253, 27924024, 29087512
- EGFR (epidermal growth factor receptor): chromatin immunoprecipitation assay, inferred by curator [GTRD, PAZAR, TRED, TRRUST]; PMID 10558875, 18971253, 27924024, 17202159, 29087512, 22693070
- EGLN3 (egl-9 family hypoxia inducible factor 3): chromatin immunoprecipitation assay, inferred by curator [GTRD, IntAct_via_DoRothEA, PAZAR, ReMap]; PMID 29126285, 19574556, 24234451, 18971253, 27924024
- EXOC3 (exocyst complex component 3): chromatin immunoprecipitation assay, inferred by curator [GTRD, ReMap, TRED]; PMID 29126285, 27924024, 17202159
- FAS (Fas cell surface death receptor): chromatin immunoprecipitation assay, inferred by curator [GTRD, PAZAR, ReMap, TRRUST]; PMID 29126285, 18971253, 27924024, 29087512, 16317104
- FASN (fatty acid synthase): chromatin immunoprecipitation assay, inferred by curator [GTRD, ReMap, TRRUST]; PMID 29126285, 29087512, 16317104, 27924024
- FCGR1A (Fc gamma receptor Ia): chromatin immunoprecipitation assay, inferred by curator [GTRD, PAZAR, TFactS_via_DoRothea, TRED, TRRUST]; PMID 14734612, 22761861, 18971253, 27924024, 17202159, 29087512 and 1 more
- FCGR3A (Fc gamma receptor IIIa): chromatin immunoprecipitation assay, inferred by curator [GTRD, TRED]; PMID 27924024, 17202159
- FCGRT (Fc gamma receptor and transporter): chromatin immunoprecipitation assay, electrophoretic mobility shift assay, inferred by curator [GTRD, HTRI, ReMap, TRRUST]; PMID 29126285, 18566411, 27924024, 29087512, 22900683
- FGF2 (fibroblast growth factor 2): inferred by curator [PAZAR, TRRUST]; PMID 23086340, 29087512, 18971253
- FGFR3 (fibroblast growth factor receptor 3): chromatin immunoprecipitation assay, inferred by curator [GTRD, PAZAR, TRRUST]; PMID 29087512, 18971253, 27924024, 16410555
- FOS (Fos proto-oncogene, AP-1 transcription factor subunit): chromatin immunoprecipitation assay, electrophoretic mobility shift assay, inferred by curator [FANTOM4_via_DoRothEA, GTRD, HTRI, ORegAnno, PAZAR, ReMap, TFactS_via_DoRothea, TRED]; PMID 8683106, 29126285, 7588632, 12242287, 26578589, 20211142 and 8 more
- FOXP3 (forkhead box P3): inferred by curator [IntAct_via_DoRothEA, TRRUST]; PMID 29087512, 19124747, 24234451
- GAST (gastrin): inferred by curator [TRRUST]; PMID 29087512, 20949125, 20568281
- GATA3 (GATA binding protein 3): chromatin immunoprecipitation assay, inferred by curator [GTRD, TRED]; PMID 27924024, 17202159
- GBP1 (guanylate binding protein 1): chromatin immunoprecipitation assay, inferred by curator [GTRD, ReMap, TRED]; PMID 29126285, 27924024, 17202159
- GLS (glutaminase): chromatin immunoprecipitation assay, inferred by curator [GTRD, PAZAR, ReMap, TRRUST]; PMID 29126285, 22479354, 18971253, 27924024, 29087512
- GREB1 (growth regulating estrogen receptor binding 1): chromatin immunoprecipitation assay, inferred by curator [GTRD, IntAct_via_DoRothEA, PAZAR]; PMID 24234451, 18971253, 27924024, 25303530
- HLA-E (major histocompatibility complex, class I, E): electrophoretic mobility shift assay, inferred by curator [HTRI, PAZAR, TRRUST]; PMID 11137213, 18971253, 29087512, 22900683, 8702722
- HMOX1 (heme oxygenase 1): chromatin immunoprecipitation assay, inferred by curator [GTRD, PAZAR, TRRUST]; PMID 29087512, 18971253, 27924024, 19129475
- HSP90AA1 (heat shock protein 90 alpha family class A member 1): chromatin immunoprecipitation assay, inferred by curator [GTRD, PAZAR, ReMap, TRRUST]; PMID 29126285, 18971253, 27924024, 29087512, 12940076
- HSPB1 (heat shock protein family B (small) member 1): chromatin immunoprecipitation assay, inferred by curator [GTRD, ReMap, TRED]; PMID 29126285, 27924024, 17202159
- ICAM1 (intercellular adhesion molecule 1): chromatin immunoprecipitation assay, electrophoretic mobility shift assay, inferred by curator [GTRD, HTRI, ORegAnno, PAZAR, ReMap, TRED, TRRUST]; PMID 7957928, 29126285, 9888295, 26578589, 22951020, 12651068 and 6 more
- IFIT3 (interferon induced protein with tetratricopeptide repeats 3): chromatin immunoprecipitation assay, inferred by curator [GTRD, PAZAR, ReMap, TRRUST]; PMID 29126285, 17050680, 18971253, 27924024, 29087512
- IFNA1 (interferon alpha 1): inferred by curator [TRRUST]; PMID 29087512, 18616672, 17050680
- IFNA1;IFNA13: inferred by curator [TRED, TRRUST]; PMID 17202159, 29087512, 18616672
- IFNB1 (interferon beta 1): chromatin immunoprecipitation assay, inferred by curator [PAZAR, ReMap, TRRUST]; PMID 29126285, 29087512, 19096445, 18971253
- IFNG (interferon gamma): inferred by curator [KEGG_via_DoRothEA, TRED, TRRUST]; PMID 15055356, 13678429, 16195385, 27899662, 20004484, 18616672 and 2 more
- IFNLR1 (interferon lambda receptor 1): chromatin immunoprecipitation assay, inferred by curator [PAZAR, ReMap, TRRUST]; PMID 18971253, 20372826, 29087512, 29126285
- IGFLR1 (IGF like family receptor 1): chromatin immunoprecipitation assay, inferred by curator [GTRD, ORegAnno, ReMap]; PMID 22951020, 29126285, 27924024, 26578589
- IL10 (interleukin 10): chromatin immunoprecipitation assay, inferred by curator [GTRD, ORegAnno, ReMap, TRRUST]; PMID 20709027, 29126285, 26578589, 27924024, 29087512
- IL18BP (interleukin 18 binding protein): chromatin immunoprecipitation assay, inferred by curator [GTRD, IntAct_via_DoRothEA, PAZAR, ReMap]; PMID 29126285, 24234451, 19046253, 18971253, 27924024
- IL1B (interleukin 1 beta): chromatin immunoprecipitation assay, inferred by curator [GTRD, PAZAR, ReMap, TRRUST]; PMID 17386941, 29126285, 18971253, 27924024, 29087512
- IL1R1 (interleukin 1 receptor type 1): chromatin immunoprecipitation assay, inferred by curator [GTRD, PAZAR, ReMap, TRRUST]; PMID 29126285, 15972639, 18971253, 27924024, 29087512
- IL27 (interleukin 27): chromatin immunoprecipitation assay, inferred by curator [GTRD, TRRUST]; PMID 22761702, 29087512, 27924024
- IL2RA (interleukin 2 receptor subunit alpha): chromatin immunoprecipitation assay, inferred by curator [GTRD, PAZAR, TFactS_via_DoRothea, TRED, TRRUST]; PMID 22761861, 18971253, 27924024, 10068671, 17202159, 12244150 and 1 more
- IL6 (interleukin 6): chromatin immunoprecipitation assay, inferred by curator [GTRD, PAZAR, ReMap, TRRUST]; PMID 29126285, 18971253, 27924024, 18616672, 29087512
- IL6ST (interleukin 6 cytokine family signal transducer): chromatin immunoprecipitation assay, inferred by curator [GTRD, ORegAnno, PAZAR, ReMap, TFactS_via_DoRothea, TRED]; PMID 29126285, 9169475, 26578589, 22761861, 18971253, 27924024 and 1 more
- IRF1 (interferon regulatory factor 1): affinity chromatography technology, chromatin immunoprecipitation assay, electrophoretic mobility shift assay, inferred by curator [FANTOM4_via_DoRothEA, GTRD, HTRI, IntAct_via_DoRothEA, KEGG_via_DoRothEA, ORegAnno, PAZAR, ReMap, TFactS_via_DoRothea, TRED, TRRUST]; PMID 8621447, 29126285, 8810328, 27899662, 12077266, 11909852 and 24 more
- IRF7 (interferon regulatory factor 7): chromatin immunoprecipitation assay, inferred by curator [FANTOM4_via_DoRothEA, GTRD, ORegAnno, PAZAR, ReMap, TRED, TRRUST]; PMID 29126285, 26578589, 20211142, 22951020, 18971253, 16628196 and 4 more
- IRF8 (interferon regulatory factor 8): chromatin immunoprecipitation assay, inferred by curator [GTRD, PAZAR, ReMap, TRRUST]; PMID 29126285, 18971253, 27924024, 19074829, 29087512, 16918696
- IVL (involucrin): inferred by curator [TRRUST]; PMID 10585866, 29087512
- JAK2 (Janus kinase 2): chromatin immunoprecipitation assay, inferred by curator [GTRD, PAZAR, ReMap, TRRUST]; PMID 29126285, 21239533, 18971253, 27924024, 29087512
- JAK3 (Janus kinase 3): chromatin immunoprecipitation assay, inferred by curator [GTRD, ReMap, TRED]; PMID 29126285, 27924024, 17202159
- JUN (Jun proto-oncogene, AP-1 transcription factor subunit): chromatin immunoprecipitation assay, inferred by curator [GTRD, ReMap, TRED]; PMID 29126285, 27924024, 17202159
- JUNB (JunB proto-oncogene, AP-1 transcription factor subunit): chromatin immunoprecipitation assay, inferred by curator [FANTOM4_via_DoRothEA, GTRD, ReMap]; PMID 29126285, 27924024, 20211142, 8637711
- KRT17 (keratin 17): chromatin immunoprecipitation assay, inferred by curator [GTRD, PAZAR, ReMap, TRRUST]; PMID 29126285, 21796151, 27924024, 18971253, 29087512
- LCN2 (lipocalin 2): chromatin immunoprecipitation assay, inferred by curator [GTRD, TRRUST]; PMID 24391115, 29087512, 27924024
- LONP1 (lon peptidase 1, mitochondrial): chromatin immunoprecipitation assay, inferred by curator [GTRD, ReMap, TFactS_via_DoRothea]; PMID 22761861, 29126285, 27924024, 10068671
- LTC4S (leukotriene C4 synthase): chromatin immunoprecipitation assay, inferred by curator [GTRD, ReMap, TRED]; PMID 29126285, 27924024, 17202159
- LY96 (lymphocyte antigen 96): chromatin immunoprecipitation assay, inferred by curator [GTRD, PAZAR, ReMap, TRRUST]; PMID 29126285, 21572044, 18971253, 27924024, 29087512
- MAT2A (methionine adenosyltransferase 2A): chromatin immunoprecipitation assay, inferred by curator [GTRD, ReMap, TRED]; PMID 29126285, 27924024, 17202159
- MET (MET proto-oncogene, receptor tyrosine kinase): chromatin immunoprecipitation assay, inferred by curator [GTRD, ReMap, TRED]; PMID 29126285, 27924024, 17202159
- MMP13 (matrix metallopeptidase 13): inferred by curator [PAZAR, TRRUST]; PMID 17179173, 29087512, 18971253
- MMP9 (matrix metallopeptidase 9): chromatin immunoprecipitation assay, inferred by curator [GTRD, ReMap, TRRUST]; PMID 29087512, 29126285, 27924024, 19965686
- MUC1 (mucin 1, cell surface associated): chromatin immunoprecipitation assay, inferred by curator [GTRD, ORegAnno, PAZAR, ReMap, TFactS_via_DoRothea, TRED, TRRUST]; PMID 11084045, 29126285, 26578589, 22951020, 22761861, 18971253 and 4 more
- MUC4 (mucin 4, cell surface associated): inferred by curator [IntAct_via_DoRothEA, TRRUST]; PMID 24234451, 22537161, 17525742, 19757157, 29087512
- MVP (major vault protein): chromatin immunoprecipitation assay, inferred by curator [GTRD, ORegAnno, PAZAR, ReMap, TRRUST]; PMID 29126285, 16418217, 26578589, 18971253, 27924024, 29087512
- MYC (MYC proto-oncogene, bHLH transcription factor): chromatin immunoprecipitation assay, inferred by curator [GTRD, ReMap, TRED]; PMID 29126285, 27924024, 17202159
- MYD88 (MYD88 innate immune signal transduction adaptor): chromatin immunoprecipitation assay, inferred by curator [GTRD, KEGG_via_DoRothEA, ReMap, TFactS_via_DoRothea]; PMID 29126285, 27899662, 22761861, 27924024, 7567467
- NANOS2 (nanos C2HC-type zinc finger 2): inferred by curator [TRRUST]; PMID 12586443, 16318585, 29087512
- NOL3 (nucleolar protein 3): chromatin immunoprecipitation assay, inferred by curator [GTRD, TRED]; PMID 27924024, 17202159
- NOS2 (nitric oxide synthase 2): inferred by curator [KEGG_via_DoRothEA, ORegAnno, PAZAR, TRED, TRRUST]; PMID 12586443, 27899662, 26578589, 18971253, 17202159, 16318585 and 1 more
- NOX1 (NADPH oxidase 1): inferred by curator [TRRUST]; PMID 29087512, 19834108
- NOX4 (NADPH oxidase 4): chromatin immunoprecipitation assay, inferred by curator [GTRD, TRRUST]; PMID 27924024, 29087512, 19834108
- NOX5 (NADPH oxidase 5): chromatin immunoprecipitation assay, inferred by curator [GTRD, IntAct_via_DoRothEA, TRRUST]; PMID 24234451, 29087512, 27924024, 22348975
- NR1H4 (nuclear receptor subfamily 1 group H member 4): electrophoretic mobility shift assay, inferred by curator [HTRI, PAZAR, TRRUST]; PMID 19393742, 29087512, 18971253, 22900683
- OPRM1 (opioid receptor mu 1): chromatin immunoprecipitation assay, inferred by curator [GTRD, PAZAR, TRRUST]; PMID 27924024, 29087512, 18971253, 15448191
- PIM1 (Pim-1 proto-oncogene, serine/threonine kinase): chromatin immunoprecipitation assay, inferred by curator [GTRD, KEGG_via_DoRothEA, PAZAR, ReMap, TRED, TRRUST]; PMID 29126285, 27899662, 18971253, 27924024, 10068671, 17202159 and 1 more
- PLAU (plasminogen activator, urokinase): chromatin immunoprecipitation assay, inferred by curator [GTRD, ReMap, TRED]; PMID 29126285, 27924024, 17202159
- PLSCR1 (phospholipid scramblase 1): chromatin immunoprecipitation assay, inferred by curator [GTRD, PAZAR, ReMap, TRRUST]; PMID 29126285, 16260419, 18971253, 27924024, 29087512
- PML (PML nuclear body scaffold): chromatin immunoprecipitation assay, inferred by curator [GTRD, PAZAR, ReMap, TRRUST]; PMID 21115099, 29126285, 22589541, 18971253, 27924024, 15519999 and 1 more
- PPARA (peroxisome proliferator activated receptor alpha): chromatin immunoprecipitation assay, inferred by curator [GTRD, PAZAR, ReMap, TRRUST]; PMID 29126285, 24242046, 18971253, 27924024, 29087512
- PPIP5K2 (diphosphoinositol pentakisphosphate kinase 2): chromatin immunoprecipitation assay, inferred by curator [GTRD, ORegAnno, ReMap]; PMID 22951020, 29126285, 27924024, 26578589
- PRF1 (perforin 1): chromatin immunoprecipitation assay, inferred by curator [GTRD, PAZAR, ReMap, TFactS_via_DoRothea, TRED]; PMID 29126285, 22761861, 18971253, 27924024, 17202159, 10072525
- PRKCE (protein kinase C epsilon): chromatin immunoprecipitation assay, inferred by curator [GTRD, IntAct_via_DoRothEA, PAZAR, ReMap, TRRUST]; PMID 24825907, 29126285, 24234451, 18971253, 27924024, 29087512
- PSMB9 (proteasome 20S subunit beta 9): chromatin immunoprecipitation assay, inferred by curator [GTRD, PAZAR, ReMap, TRED, TRRUST]; PMID 16703666, 29126285, 10764778, 10921891, 18971253, 27924024 and 3 more
- PTGFR (prostaglandin F receptor): chromatin immunoprecipitation assay, inferred by curator [GTRD, TRED]; PMID 27924024, 17202159
- PTGS2 (prostaglandin-endoperoxide synthase 2): chromatin immunoprecipitation assay, inferred by curator [GTRD, PAZAR, ReMap, TRRUST]; PMID 12586443, 29126285, 16685393, 10433370, 18971253, 27924024 and 1 more
- PTTG1IP (PTTG1 interacting protein): chromatin immunoprecipitation assay, inferred by curator [GTRD, ReMap, TRED]; PMID 29126285, 27924024, 17202159
- PWP2 (PWP2 small subunit processome component): chromatin immunoprecipitation assay, inferred by curator [GTRD, ORegAnno]; PMID 22951020, 26578589, 27924024
- REG1A (regenerating family member 1 alpha): inferred by curator [TRED]; PMID 17202159
- REV3L (REV3 like, DNA directed polymerase zeta catalytic subunit): chromatin immunoprecipitation assay, inferred by curator [GTRD, ReMap, TRED]; PMID 29126285, 27924024, 17202159
- RNMT (RNA guanine-7 methyltransferase): chromatin immunoprecipitation assay, inferred by curator [GTRD, ReMap, TRED]; PMID 29126285, 27924024, 17202159
- S100A10 (S100 calcium binding protein A10): chromatin immunoprecipitation assay, inferred by curator [GTRD, PAZAR, ReMap, TRRUST]; PMID 29126285, 12645529, 18971253, 27924024, 29087512
- SCARB1 (scavenger receptor class B member 1): chromatin immunoprecipitation assay, inferred by curator [GTRD, PAZAR, ReMap, TRRUST]; PMID 17998316, 29126285, 18971253, 27924024, 29087512
- SDHAF2 (succinate dehydrogenase complex assembly factor 2): chromatin immunoprecipitation assay, inferred by curator [GTRD, ORegAnno, ReMap]; PMID 22951020, 29126285, 27924024, 26578589
- SMARCA4 (SWI/SNF related BAF chromatin remodeling complex subunit ATPase 4): chromatin immunoprecipitation assay, inferred by curator [GTRD, PAZAR, ReMap, TRRUST]; PMID 29126285, 16195385, 18971253, 27924024, 29087512
- SMARCB1 (SWI/SNF related BAF chromatin remodeling complex subunit B1): chromatin immunoprecipitation assay, inferred by curator [GTRD, IntAct_via_DoRothEA, ReMap]; PMID 29126285, 18267069, 27924024, 24234451
- SOAT1 (sterol O-acyltransferase 1): chromatin immunoprecipitation assay, inferred by curator [GTRD, ReMap, TRRUST]; PMID 29087512, 18000807, 29126285, 27924024
- SOCS3 (suppressor of cytokine signaling 3): chromatin immunoprecipitation assay, inferred by curator [GTRD, KEGG_via_DoRothEA, PAZAR, ReMap, TRED, TRRUST]; PMID 29126285, 27899662, 18971253, 27924024, 19115200, 17202159 and 1 more
- STAT2 (signal transducer and activator of transcription 2): chromatin immunoprecipitation assay, inferred by curator [GTRD, PAZAR, ReMap, TRRUST]; PMID 21498520, 29126285, 18971253, 27924024, 29087512, 16918696
- STAT3 (signal transducer and activator of transcription 3): chromatin immunoprecipitation assay, inferred by curator [GTRD, PAZAR, ReMap, TRRUST]; PMID 29126285, 18971253, 27924024, 29087512, 22693070
- TAP1 (transporter 1, ATP binding cassette subfamily B member): chromatin immunoprecipitation assay, inferred by curator [GTRD, ReMap, TRED, TRRUST]; PMID 29126285, 15778351, 27924024, 9632673, 17202159, 29087512
- TBX21 (T-box transcription factor 21): chromatin immunoprecipitation assay, inferred by curator [GTRD, KEGG_via_DoRothEA, ReMap, TRRUST]; PMID 29126285, 27899662, 27924024, 29087512, 18414429
- TFF1 (trefoil factor 1): chromatin immunoprecipitation assay, inferred by curator [GTRD, IntAct_via_DoRothEA, PAZAR]; PMID 24234451, 18971253, 27924024, 25303530
- TIMP1 (TIMP metallopeptidase inhibitor 1): chromatin immunoprecipitation assay, inferred by curator [GTRD, ReMap, TRED, TRRUST]; PMID 29126285, 11918744, 27924024, 17202159, 29087512
- TIMP3 (TIMP metallopeptidase inhibitor 3): chromatin immunoprecipitation assay, inferred by curator [ReMap, TRED]; PMID 29126285, 17202159
- TLR2 (toll like receptor 2): chromatin immunoprecipitation assay, inferred by curator [ReMap, TRED]; PMID 29126285, 17202159
- TLR3 (toll like receptor 3): chromatin immunoprecipitation assay, inferred by curator [GTRD, ReMap, TRRUST]; PMID 27924024, 29087512, 29126285, 16628196
- TMED5 (transmembrane p24 trafficking protein 5): chromatin immunoprecipitation assay, inferred by curator [GTRD, ORegAnno, ReMap]; PMID 22951020, 29126285, 27924024, 26578589
- TNFRSF8 (TNF receptor superfamily member 8): chromatin immunoprecipitation assay, inferred by curator [GTRD, ReMap, TRED]; PMID 29126285, 27924024, 17202159
- TNFSF13B (TNF superfamily member 13b): chromatin immunoprecipitation assay, inferred by curator [GTRD, IntAct_via_DoRothEA, TRRUST]; PMID 24234451, 29087512, 27924024, 23271704
- TP53 (tumor protein p53): chromatin immunoprecipitation assay, inferred by curator [GTRD, ReMap, TRED, TRRUST]; PMID 29126285, 12364590, 29087512, 27924024, 17202159, 14602726 and 1 more
- TRIM25 (tripartite motif containing 25): chromatin immunoprecipitation assay, electrophoretic mobility shift assay, inferred by curator [GTRD, HTRI, PAZAR, ReMap]; PMID 29126285, 17069755, 18971253, 27924024, 22900683
- UPP1 (uridine phosphorylase 1): chromatin immunoprecipitation assay, inferred by curator [GTRD, PAZAR, ReMap, TRRUST]; PMID 29126285, 20544543, 27924024, 18971253, 29087512
- UQCRQ (ubiquinol-cytochrome c reductase complex III subunit VII): chromatin immunoprecipitation assay, inferred by curator [GTRD, ORegAnno, ReMap]; PMID 22951020, 29126285, 27924024, 26578589
- VIP (vasoactive intestinal peptide): inferred by curator [PAZAR, TFactS_via_DoRothea, TRED, TRRUST]; PMID 9642274, 11259431, 7713908, 22761861, 18971253, 17202159 and 2 more
- XAF1 (XIAP associated factor 1): chromatin immunoprecipitation assay, inferred by curator [GTRD, TRRUST]; PMID 29087512, 18035482, 27924024
